regulation of bile acid biosynthetic process
Homo sapiens, Gene Ontology annotations

Any process that modulates the frequency, rate or extent of the chemical reactions and pathways resulting in the formation of bile acids.

Identifier: GO:0070857
Synonyms: regulation of bile acid anabolism; regulation of bile acid biosynthesis; regulation of bile acid formation; regulation of bile acid synthesis
Parent terms: is a regulation of ketone metabolic process; is a regulation of steroid biosynthetic process; is a regulation of small molecule metabolic process
Regulates: regulates bile acid biosynthetic process
Child terms with annotated genes: negative regulation of bile acid biosynthetic process (3); positive regulation of bile acid biosynthetic process (3)
Aspect: biological process
Evidence codes: IBA biological aspect of ancestor; IDA direct assay; IEA electronic annotation; IMP mutant phenotype; ISS sequence or structural similarity; TAS traceable author statement

Genes annotated directly (5):
- CES1 (carboxylesterase 1): involved in, IMP PMID:18599737
- SIRT1 (sirtuin 1): involved in, ISS; IEA
- NR1H4 (nuclear receptor subfamily 1 group H member 4): involved in, TAS PMID:21757002
- CYP7A1 (cytochrome P450 family 7 subfamily A member 1): involved in, IDA PMID:19965590; ISS; IEA
- FGFR4 (fibroblast growth factor receptor 4): involved in, IMP PMID:17623664; IMP PMID:20683963; IBA; IEA

Further genes annotated to more specific terms (6):
FGF19 MIR33A NR1D1 PROX1 STAR STARD4
